DOI
Homo sapiens, DGIdb

Targets (5):
- HTR1E (5-hydroxytryptamine receptor 1E): agonist; GuideToPharmacology
- HTR1F (5-hydroxytryptamine receptor 1F): agonist; GuideToPharmacology
- HTR2A (5-hydroxytryptamine receptor 2A): agonist; GuideToPharmacology
- HTR2B (5-hydroxytryptamine receptor 2B): agonist; GuideToPharmacology
- HTR2C (5-hydroxytryptamine receptor 2C): agonist; GuideToPharmacology
